Organism: Danio rerio
Source: Gene Ontology annotations
Aspect: molecular function
Evidence codes: IBA biological aspect of ancestor; IEA electronic annotation

Genes annotated directly (1):
- nars1 (asparaginyl-tRNA synthetase 1): enables, IEA; IBA

GO term: asparagine-tRNA ligase activity
Catalysis of the reaction: L-asparagine + ATP + tRNA(Asn) = AMP + Asn-tRNA(Asn) + diphosphate + 2 H+.
Identifier: GO:0004816
Synonyms: asparaginyl-tRNA synthetase activity
Parent terms: is a aminoacyl-tRNA ligase activity
